Organism: Homo sapiens
Source: miEAA, miRPathDB GO Biological process mature

microRNAs (1):
- hsa-miR-132-3p

microRNA set: protein O-linked glycosylation
